# Atoh1

Organism: Mus musculus (genes given as human orthologs)
Source: Harmonizome dataset JASPAR Predicted Mouse Transcription Factor Targets 2025
Set type: transcription factor
Association: target gene-transcription factor associations predicted using known transcription factor binding site motifs
Measurement: association by computational motif search

atonal homolog 1 (Drosophila). This protein belongs to the basic helix-loop-helix (BHLH) family of transcription factors. It activates E-box dependent transcription along with E47. [provided by RefSeq, Jul 2008] (NCBI Entrez Gene Database, 474)

Genes (2500):
SYCP3, PRAMEF7, VN1R5, DEFA6, SPIN2B, KRTAP4-5, PRL, ZNF34, FBXW12, MRGPRX1, OR4C15, H2AL3, OR8K3, OR5P2, EIF1AY, CD300LF, OR5B3, IFNA7, SSX4B, CYP3A5, KRTAP10-11, CLDN34, KRTAP4-3, OR4A16, OR2AG2,
TAS2R14, CSTA, SERPINB9, OR14C36, HSD3B1, SPOP, ALYREF, OR8G5, OAS1, SERPINA3, OR7G2, FPR2, PCDHB5, RDH16, MAGEA10, OR10AG1, RNASE3, OR4X2, ZNF429, KLK1, RBMY1D, CDC5L, OR10A3, GZMB, LY6S,
CLEC2D, OR7A17, CES2, KLRB1, PRSS2, FAM9B, KLRC1, OR14A2, APOL3, OR4B1, ZNF845, OR7G1, SULT2A1, LOC107987479, TRIM5, OR5AN1, CCL21, ZNF780A, OR2T5, CD200R1, PZP, OBP2B, GSDMA, MSANTD5, TAS2R10,
OR5H15, OR7E24, KRT6C, SLCO1A2, DYNLT2, AADACL4, DDX18, OR2H1, LILRB5, OR6C6, KRTAP5-2, OR2Y1, OR4C46, H2AB2, S100A9, OR5T2, TMT1A, OR5AL1, TCP10L, OR4C11, SLC38A1, SENP2, OR4F17, EIF4A3, SERPINB1,
SERPINA1, UGT1A7, GBP6, CES1, MAGEB6, REG1B, OR6B3, H4C15, ANG, ERMARD, ZNF747, DYNLT1, SIRPB1, FAM241B, TRIM26, OR52R1, NLRP4, BPIFB2, KRTAP16-1, KRTAP4-1, OR8H3, HAVCR1, OR10AD1, OR56A3, DPEP2,
NLRP9, HBQ1, OR2A14, LOC112694756, OR7D4, GAL3ST3, ZNF892, GIMAP6, KRTAP13-3, OR10Q1, PLSCR1, OR2AK2, MNDA, OR5P3, KIF20B, OR2AP1, CDK2AP1, OR5T3, RNF26, SPATA31F1, SERPINB3, CSRP1, ARTN, GSDMC, POTEA,
KLK15, SLFN12L, OR8K5, C5, SLC37A1, SLC2A7, DDX59-AS1, OR5D18, SLC22A9, OR4K15, OR4C12, ERVFRD-1, VPREB1, PLPPR2, VN1R4, PRR33, DCAF8, ZNF724, AOC1, TAS2R13, LRRC37A2, KLK6, PHF11, OR5K4, OPRM1,
ST20-MTHFS, GRID2IP, OR4D10, TP53RK, OR4S2, CHIA, ACKR4, OR5D3, DNAJC18, CERS1, IDS, OR5L1, ALPP, UGT1A6, LRRC18, KIR2DL4, KRTAP3-3, SELENBP1, CLEC4C, RNF39, HAMP, IL11RA, OR5K3, TEDDM1, TCL1B,
MMP28, SEMG2, OR10G9, WNK3, ZNF233, IL20RB, OR6Y1, CTAG1B, SLPI, RNF7, CDH17, IFIT1B, CDC34, BHMT, OR4C6, SCAF1, GIMAP4, THAP1, TTLL9, OR8G3, OR9I1, ADAM20, MMP12, FUOM, CLEC4M,
RGS18, OR5M1, ANKRD2, TFPI, TH, FCGR2C, OR10W1, OR6C1, SUSD2, SPATA31A1, HRNR, STK4, OR2AJ1, CD83, SPARCL1, ITGB7, FLG, WDR20, OR56A4, CD19, ADAT3, OR4C16, NDUFB11, SERPINB6, OR8A1,
MINAR2, CD300C, DEFB132, CCDC62, SLC48A1, RORA, CCNI, OR52N1, GALNT18, RAET1E, SMIM5, ATG4A, NDC1, OR5F1, TMEM52B, GALP, SLU7, DESI2, CYP2A7, BGLAP, DYTN, OR10H2, OR51V1, PTDSS2, SMIM26,
FAM151B, SLAMF8, BCL11B, TMEM204, TEAD2, RPL29, POLK, ZCCHC17, ACAD10, SPCS3, FAM228A, C1R, CNRIP1, OR56B4, PORCN, S100A5, GPR151, DUSP9, BUB1B-PAK6, TMEM184A, PCCA, CACNG3, ENO1, PCDHB16, BPIFA1,
ARSJ, KCTD17, GNB3, OR2T1, PCDHB15, SPDEF, OR8D2, RCAN1, PPP2R1B, MMP1, CCT6B, SCGB2A1, CLNK, B3GNT5, CPXCR1, LYZL6, KIF4B, CDH15, REP15, PCDHB4, HSPB6, PLA2G2A, FBF1, EPCIP, PCBP4,
TOP3B, COL3A1, MFAP4, OR52J3, HBZ, OR51Q1, CSF2RB, OR8B12, TNNI3, SLC11A1, AGXT, RETNLB, DCTN4, OR5M3, MGAM2, HLA-DOA, DDX27, FAM170B, LYSMD4, ZFP37, UCKL1, ADRA2A, KRT5, CCDC187, GNAT3,
CFAP70, CCDC30, DEPTOR, APOF, OR4D6, SPATC1L, RCAN2, IARS1, F2RL3, ITGB6, IQGAP1, OR8D1, OR11H7, CA13, SERPINA7, ALG12, OR4E1, PRR23B, TPCN2, SLFN5, PI15, SLC1A7, SND1, MS4A6A, SYSRN,
CNIH2, ZNF239, PMP2, SLC25A37, STK24, KIF3A, TROAP, MOCS1, GFRA4, DEFB113, PLA2G2D, UNC93A, OR56B2, SULT6B1, CIMAP1D, SLC15A3, HMGCL, MTG1, RIMBP2, SOHLH1, COQ10B, CHCHD4, COX6A2, SLC10A6, OR7G3,
BCL2A1, SMIM35, MRGPRD, BEX4, AK1, CP, SOAT2, CEACAM21, CYP2J2, ARL11, SZRD1, MRPS18A, SAXO1, VIPR2, PXDN, SCD, SNRNP40, PSEN2, POLDIP2, VMA12, AIPL1, LDHA, TAF9, SRP54, VSIG10L,
SEZ6L, NXF2, CWC22, KLK4, POLR1B, CD209, SGK3, SLC52A3, PABIR3, NFU1, SGO2, TLE7, CHD9NB, TMEM258, FEN1, ARHGAP40, SPINT4, ZNF830, TRIM6-TRIM34, OR2T7, DNAAF9, CASP9, SLC13A1, FAM167B, PPP1R9B,
FABP1, UBE2Z, NDUFA3, POLR1A, MTMR6, CPNE2, CCDC126, ZDHHC18, PROSER3, NDUFB8, SYNPO2, TGM4, SRPK2, PPP1R2B, ATP6V1F, GBP4, CFC1B, FAM110A, ANKS4B, TMEM80, DEAF1, LCN10, CCL8, DMTF1, OR6C76,
HNF4G, PLPPR3, PARN, CCN5, OAS2, S100A4, PPT1, SPZ1, NOXRED1, CAMSAP3, SMIM13, URM1, NRIP2, SAMM50, SERPINA9, GIGYF1, PHLDB2, KIN, PCDHGA12, SPINK2, OR56B1, PCDHB14, KRTAP29-1, COX5B, ITGA1,
B3GNT4, FCER2, MBNL2, TGIF2LY, HEMGN, ITGAM, PITRM1, EEF1AKMT3, MYLK4, DUSP12, PATE4, SOSTDC1, PRDX5, CXCR5, DMWD, GSTM1, PCDHA4, KCTD11, SLC26A3, OR51F1, KHDC1L, APOA1, SLC35D4, ACOX2, PCDHB9,
QRFPR, CASP14, CD59, ADCY7, CYCS, REXO2, DLC1, CELF2, PAK1IP1, SLC35A5, NDUFAB1, REG1A, CCDC78, ATAT1, DUSP28, OSTM1, OR52A5, ALDH3B2, MZB1, PLPPR5, CLEC1B, NHLRC4, GSG1L2, CLSTN3, DNAJB13,
SLC28A2, USH1G, UNC13D, FAIM, TRAPPC5, SERPINB7, OR4D2, SPMAP2, OR4P4, TAS2R40, AKR1B10, MMP3, BPNT1, KMO, PPCS, BCL9L, SERPINE1, ANKRD55, WDFY4, MMACHC, ASAH2, CNTD1, COA3, OR8B3, ARRDC5,
ZNF212, MYEF2, CRIP3, BPIFA3, AWAT1, OR5W2, STARD3NL, FGFR1OP2, DSG1, A3GALT2, ACR, SAXO4, LGALS3, RHBDD2, OR5B12, HBA2, ADGRG4, OR10J5, SMN1, APOD, WDR74, FOXJ3, ATIC, TMEM74B, ASB10,
GJA4, LCN8, FBXO27, LSMEM2, FAM184B, BRCC3, SLCO6A1, HIPK4, LZTS1, CYP2F1, OR52N4, CCM2, YEATS4, BMX, SRARP, SHOC1, OR52E6, ARMH2, PTPRCAP, ADORA2A, BRIP1, USP30, IGIP, ABHD16A, VWA2,
USP11, SPON2, DNAH7, GALNT5, HEPHL1, ACSM4, GRK1, SCIMP, TMCC2, ZXDC, SIRAL2, HLA-DMB, SAXO5, PRR14, FLRT1, OR2D2, AGBL2, SMURF1, NTSR2, MLXIPL, GLT8D2, HPGDS, CIROZ, RTN2, PDCL3,
PEG3, NLRP3, GJC3, ALDH4A1, PNKD, CCDC182, VTA1, PBLD, CYP4F12, PLA2G2C, GSX2, OR1B1, CYP4F2, OR51I2, KLK14, UBE2S, RPL36AL, SLC36A1, PRLH, SLC25A41, AMOTL2, CAMK1, METAP2, SCN11A, WDR59,
EPHX4, NNT, SLC29A4, CPA2, ZNF775, SCGN, TG, PRPH2, NPVF, CRNN, ANTXRL, CRB1, EFNA1, MCFD2, FABP5, IQCF5, GHRL, NCKAP1L, PKNOX1, SYTL2, SLC34A3, EFNA4, SAPCD2, AXIN2, SLC9A7,
NAXE, CXXC5, TAC1, KLK12, PCSK4, TREML1, ZNF358, LEPROT, KCNA4, OR10X1, FHIP1A, MGP, RNF148, BLVRA, PTPN5, SCGB3A2, CDK10, AARSD1, GLIPR1L1, LANCL1, DOK7, RASAL1, TMEM9, STAT5A, CDHR1,
CCNDBP1, OSR2, FIBP, ANO3, ATP13A3, AIFM2, RHEB, SLC5A12, EPB42, ATRIP, PLAAT5, NDUFS5, ENDOG, KCNMA1, HPCAL1, ARHGEF11, SAMD4B, FMO4, CCL19, CLEC4D, CLPTM1L, EIF3M, STYX, CUZD1, STARD4,
TMOD1, FECH, AIG1, KLHL38, STAP2, ENGASE, SCML4, BPIFA2, DHRS7C, KRT71, CEBPZ, NDUFAF7, TPSG1, OR1I1, GPR35, FAM240A, CNOT6L, HINFP, CDPF1, SEC14L3, CMC4, LRRCC1, CCL28, LY9, CEP78,
ST3GAL4, TRIM40, RAMAC, AMN, HACL2, METTL1, KCNIP2, GPR173, CRLF2, CCL27, PRKCB, OR10P1, XRCC6, SCGB1A1, OR4D1, EEPD1, ATP6V0A1, TBC1D19, GFM1, POU6F2, IFITM10, MBOAT1, OR6C3, ERP27, HGS,
PTPRC, NDEL1, UBQLNL, NFASC, FAM169A, PDZD2, SLC9A3, LRRC69, DNAJB7, SLC25A17, CSRP2, KDM6B, GNGT1, CENPT, GKAP1, RSPO2, SPINK8, CDY2A, GPATCH4, CABYR, SH3YL1, MC2R, ELP2, ATG3, MGAM,
LCAT, MRPL17, MILR1, UCHL3, EID1, FARSA, ZFP92, RDH13, OR1A2, KCNJ6, CPA4, IQCN, OR52H1, GDF3, SPMIP2, PDHX, RGS6, ITIH2, RNF138, MST1R, GPCPD1, CLDN20, NLRP1, PSMD11, PIGQ,
ABL2, WBP1, XRCC5, CCN3, SLC27A4, SLC9A5, AGK, ARL4D, CHODL, HCAR3, SLC22A13, METTL17, OCRL, TLR9, SELENOP, EHBP1, TEX13D, OTOP1, TUBA8, ADGRF3, ACRV1, PGK1, RAB7B, FAM149A, ASB6,
EIF3B, ACTL7B, OIT3, SCAP, CCL3, PCDHGA6, DTD1, TGM1, ADAP2, INSL5, HACD4, LTBP3, DCSTAMP, RUBCNL, PALS1, LDHD, RPL35A, DRC9, CAMSAP2, SMIM44, TPSB2, PECAM1, LYVE1, YPEL3, VPS41,
UBR1, APOH, YIPF4, DPEP2NB, NR2E1, GATAD1, OR2C1, SPRR4, TMEM179B, OR10G3, DGKI, SH2B2, GLYAT, AURKAIP1, SPIC, LCE5A, SLC7A14, WDR36, AMELX, KLRD1, PLCXD2, CT45A10, TET3, EDIL3, PROK1,
OR4D5, MEI4, B3GALT4, LDB2, ANKRD49, CDK3, PGAM2, ZNF217, CRBN, MYOT, ATP11C, OR11H6, ATP6V1E2, STRN4, ARHGAP9, GTPBP3, ZNF850, AHCYL2, CLCN1, CPLANE2, HEATR3, CYP21A2, CRYBG2, PARP10, CCR3,
PABPC3, CATSPERE, OR5AC2, INSYN2A, OR5B21, KRTDAP, DDX56, TASP1, IMPG2, LY86, KCNH8, TMEM17, ITPRID1, DNAJC7, CXCR2, KIAA2012, TMEM238L, CCL23, SECTM1, SCG2, CLDN4, SKIDA1, RHOBTB1, TMEM62, SPATA45,
ASPRV1, CS, SLC17A4, CNGA1, CDH26, CRTAM, FBXL15, GNMT, B3GALT5, PLCD4, SHISAL2A, SPATA31D4, SPINK13, BICC1, OR6X1, ACAD9, ZFP64, INPP5D, LMBR1, PWWP3B, CMTM3, CALML5, SDR16C5, PATJ, MEFV,
NME6, CLK4, SPX, TMC1, HRH2, TAAR1, MUC5AC, PLOD1, TFDP1, KRTAP5-11, OR4C45, NPS, IFRD2, PDE6B, CEMIP, TRIM31, NXPH4, TTC29, SPATA13, ZNF605, SPATA17, IGSF10, SERPINA2, SRP9, SRP19,
HECTD4, RAB34, DNAH14, KYNU, SPRR3, PCDHGB5, MAN2A1, SCART1, MUC6, FUCA2, CORO1A, CDK5RAP1, EXOC3L2, GFAP, IL1R1, MRPS2, NT5C1B-RDH14, MKLN1, ST8SIA1, UBE2A, OR51E2, OR51C1, LYL1, TMEM215, BPIFC,
ZFC3H1, USP18, CXCL3, ANKRD29, OVGP1, TREML4, NUPR1, PGGHG, CATSPERG, GREM2, SNTN, ALDH8A1, SNRPD2, ALKBH7, COLEC11, ADAM28, CALHM2, SLCO1B1, KIF2B, TDRKH, OR6B1, FKBP5, HPN, EHF, VTI1A,
ZDHHC6, ITGAL, AS3MT, ACTR3B, ZDHHC24, IRF2BP1, DOLPP1, CD3D, BTK, NUDT13, SPINK4, CARD9, NOL12, SF3B3, COG4, TARS2, TCEA1, TRIM22, SPMIP6, PSORS1C2, TMEM45A, KCTD4, DUSP21, DUSP15, KRTAP4-12,
ADH7, PLA2G1B, GLT6D1, OTUD7A, VWC2, WDR17, PTGER2, ARHGAP12, MTFMT, OTUD6A, LSM14A, LYNX1, EPG5, HERPUD1, ALG1, E4F1, PGP, PSTPIP2, SEC16B, PRPF6, RAB22A, TTR, GAPDH, TSPAN32, AHCTF1,
RAD17, SLCO2B1, CH25H, FYTTD1, TNIP1, AMZ2, ETV3L, HSD17B4, TRPC5OS, MYO15B, UBTFL1, ABI2, PDHB, SLC39A7, FAM236B, CMA1, ATP5F1D, KCND1, COPZ2, VILL, ANGPT4, TNP2, TNFRSF9, PCBD2, CSN1S1,
CTCFL, MUC13, OR5A1, DNMT3B, CNTN1, DEFB136, DNAJC22, GABARAPL1, LY75-CD302, KRT32, DYNLT2B, OR2AT4, PRSS22, PRKAG3, KLK9, SPTA1, PCDHGC3, TBC1D22B, KANSL1, SH2D1B, RPS6KA4, ENTHD1, DNAJB5, SLC6A1, PTPRA,
KPTN, MS4A18, SMIM29, CCDC116, SLC67A2, VAT1L, RIPK2, FOLR2, MAD2L1, C1QTNF1, OR2A4, BHLHE22, ADAR, STX19, LEO1, TCP11X1, OVCH2, SLC16A5, C1RL, FRRS1L, OR2K2, FAM89B, KANK3, DEFB128, PLK5,
CHRNA4, GPR55, FNDC8, OR13A1, SESN1, CEP57L1, ACP3, TXNDC2, PDE1A, GPR83, BAIAP2L2, GJD2, VAC14, PLG, TYRP1, ZIC3, PKD1L3, SAPCD1, CD36, OVOL3, ALG2, HTR4, CPXM2, IHO1, HMGCS2,
NFILZ, SERPINB2, TTC13, FAM120C, LACTBL1, CDH19, OSTN, EPN3, PIP5KL1, GABARAPL2, GOLGA4, NIBAN3, MPG, KTN1, PNLIPRP2, OR1Q1, MRPS15, SSTR3, TRAK2, STRADB, IMPDH2, RTL8C, SCN2B, CNIH1, MORC1,
MATCAP1, KIAA1191, ZNF143, NCAPH2, RSAD1, LMF2, CREB3L2, MAP2K5-DT, AIDA, FGF4, RCVRN, GCG, SYS1, ALPK3, ACSF3, CDKAL1, UBE3C, CCL11, AMIGO3, MIB1, ARHGEF33, OR52E2, MYCN, WDR43, UFL1,
TTLL1, HEMK1, ASPN, LSM10, CEP135, OPTC, PEAK1, REC114, FBXL22, PNMA2, CCR5, VWA5B2, TRPV6, IL13, OR1N1, SLC4A4, TEX29, POC1A, GPC2, BCL10, FAXC, MSR1, UQCRC1, MPND, ATP8A2,
RANBP3L, LRRC28, NMUR1, STXBP2, TEX44, NFATC4, ARG2, TMC3, DPH3, OTOG, RAB8A, OR51T1, MPZL2, OXCT2, KRT1, GKN1, AKR1B1, SH3BGRL, OR13C3, CAMK4, PSMD2, RUNX1T1, ECI2, RBBP8, CXXC1,
ZMYM6, NIPSNAP3A, TSPAN13, PIGN, OR1S2, SELENOO, PRDM8, SLC39A11, BUB1B, CTSB, ANXA9, ZNF394, CYP17A1, NUP155, ASB9, HNRNPL, PDE4D, CLTRN, TC2N, BHLHA15, ACCSL, RBP7, FXYD4, KLC3, OR51B6,
CDC16, PDZK1IP1, OSBPL6, FNDC3B, UGT3A2, CCDC200, EXOSC9, LIMS3, MUCL3, ATP5F1C, TLR7, SPRY1, SPATS2, SMIM23, TXN2, SLC7A13, DERA, PIM3, GDNF, OLA1, COL19A1, SLITRK2, EEF1AKMT4-ECE2, BPIFB4, PCDHGA1,
ANKRD6, ARC, UNC45A, CD34, TRPM5, GP2, CD1D, METTL9, CKS1B, OPN1MW3, GYG1, R3HCC1, FBXL18, DGLUCY, CIC, RGL4, OR5M11, SLC25A23, HSH2D, ADCK1, DPP3, DENR, HEXIM2, CWF19L2, SLAMF9,
HHAT, LAMB3, VPS36, EIF3A, CYLC1, MBL2, TAAR8, RD3, FAM222B, FSHB, MS4A12, RPS9, AZGP1, GNAT2, SCN3A, GUCA1ANB-GUCA1A, LAMTOR3, RSBN1L, FSCN2, CEP131, RXRG, RAP2B, SF3B4, RDH5, SESN3,
SLCO5A1, CYP4F8, RGS14, C1QTNF2, CBLN4, OTOP3, SLC22A6, CHGB, MYL12B, CPSF2, TPTE, HCFC2, FSCB, KMT2A, SARAF, KLC1, MYH7, CIMIP7, ERMAP, AKAP3, IL36A, DCN, PIK3C2B, TIGD3, OLFM3,
YWHAZ, CD48, IRAG2, C1D, KY, RUVBL2, CLDN10, TAS2R46, FAM237B, NMD3, CD79A, PLS3, DDX47, FNDC9, PDE4B, DDX39A, FNIP2, GAD1, NR5A1, OR8U3, SGPP2, CRTAC1, LDB3, THOC2, HCAR1,
TMEM181, GIMAP8, STYK1, TTPAL, DGKE, LRRC59, CNFN, TYRO3, MTURN, SLC39A5, NEK4, CALD1, TNFSF13B, SMARCA1, RAB3GAP1, FTMT, DCHS2, MMP25, STAT4, ZNF558, MBD3L1, SERPINB8, UBA7, FBLN5, FICD,
SNAPC3, TLDC2, CCND3, BEAN1, ACOT1, GMDS, PGC, TMEM270, DPYD, THBS1, ILDR2, TCEAL6, PRPF3, SPINK14, DGCR6L, EID2B, OR4C5, PAQR7, BSPH1, MAP3K8, CTRB1, PTPRS, MYOM2, CYREN, KCNS3,
NAALAD2, PNLIP, OTC, TEKTIP1, KLF1, COL9A2, TINAGL1, S100A11, MARCHF1, INTS6, ALDH1A1, REM2, GSTA5, NUDT19, PACRGL, SSR2, POLR3K, PASD1, CAMK1D, RNF223, MRE11, USP44, GJA10, VEZF1, RTBDN,
CASP12, HNF1A, EGF, ADRM1, LPIN2, FOXK2, PUDP, GJE1, OR7C2, FCRLB, PIK3R6, SPAG4, AK8, CTNNB1, ICOS, GOLT1A, MICALL2, UBAC1, EIF2D, KLHDC8A, RSPH3, GARIN3, ACKR2, SAMD5, PNRC1,
ARFGAP3, PRSS51, CDC42BPG, MEIKIN, RUVBL1, CIAO3, AFDN, TOMM20, ARHGEF40, HSF1, UGT2A2, OR6C65, SH3BP5L, AFG2B, LINC02268, RSKR, E2F2, NOMO3, TRMO, CFAP126, TMED2, SYCE2, PRLHR, GNPTAB, DRAM1,
FAM114A2, MFAP3, PAM16, PSAPL1, SAMD7, NSMCE1, TRIM50, ARHGEF7, ANGPTL6, RPL15, GPBAR1, NR1I3, PGK2, ZNF354A, CCDC180, LMO3, ATF6B, PPAN-P2RY11, TRAPPC6B, SPACA9, EMB, KCNU1, DNAAF11, PCDHAC2, OR5A2,
HS3ST3A1, INTS13, DHRS4L2, POLR1E, BMP10, EPHA3, CTSE, CD300LG, EPHX3, TMEM116, PROC, FGF14, UCMA, QRICH1, CRISP3, ATP1B2, SPAG16, ERLIN2, FPGT-TNNI3K, MOGAT1, PFKM, LDHC, CRX, TPGS1, MRPS27,
PTCD2, GPN1, HTATSF1, RDH12, PSMD10, YDJC, KIF1B, OR52W1, TMEM26, CHCHD10, CCDC71L, SLC2A5, ELOVL1, IST1, ATP2C2, OR2L13, MZT2B, ELAPOR1, DDI2, TSSK1B, IL17F, INSRR, LRRN3, ZC3H7B, TLCD4,
ZNF25, TEX47, EXOSC4, EVA1C, RGS1, NHLH1, ANKRD34B, GARIN2, GPR137, GGT5, PTPRR, ZFP36, ASB13, SCEL, NDUFS8, GNA15, SMTN, GATD1, IGFBP5, AP3D1, CXCL10, ANTKMT, PRR5L, OXA1L, LRRC3C,
OR51D1, MROH2B, PVRIG, SPOCK2, OR11L1, TMPRSS6, GALNS, KCNJ12, GP6, OR10A2, PALMD, COTL1, NRSN2, RHBG, TARP, FAM246A, OR51F2, PATE3, SCIN, GPR75-ASB3, GPR75, TMEM252, SLC25A39, TMEM191B, SNX19,
TMEM230, LGALS8, OR52N2, RAB4A-AS1, CIITA, STAP1, SLC25A22, GSTZ1, C2CD4D, NOX4, ACSF2, WNT8A, MED24, RNF133, PTGER1, VWA5A, FGF23, ATP5MGL, SMARCE1, WDR11, RAD21L1, CNOT6, FATE1, RASSF6, INO80C,
HOOK2, GNL2, VPS25, IL33R, ENKD1, SCN8A, GRHL1, SNX2, UGT1A1, LEFTY1, EBI3, NPRL3, IGSF1, AHSA1, VIPAS39, PRMT2, LGALS3BP, TTC36, HMGXB4, SNCG, IL31RA, TACC2, SLC25A18, TSPAN10, SCO2,
DDX59, FAM178B, USP47, FCHO1, EFCAB8, LPAR6, FMR1NB, ZCCHC4, SULT1B1, NUP205, LDLRAD2, HMMR, NUDCD2, SDR9C7, KRTAP1-4, TLR1, ITM2A, SNRK, FRMD4A, ENTPD2, TEX15, CAMK2N1, FASTKD4, ANAPC7, GSTT4,
KIF3C, PCDHGA5, PCDH9, EXOSC5, BCKDHA, CST3, ZNF385A, IL9, COPA, PTPN21, CROCC2, SLC5A10, CYLC2, BLM, ASB17, ERCC6, AARS2, SLC19A3, TNFAIP6, HRCT1, BFSP1, DNAJA4, PLCG1, ITIH4, GNPNAT1,
PGCKA1, GINM1, PPIL4, CYFIP1, TNFRSF1A, LIME1, PARP11, DNAAF6, CMTR2, VWA5B1, TTF1, AARS1, MED12, SOS1, SEPHS1, CACNA1C, DHRS7, THOC5, GRIK5, TCEAL9, ZKSCAN7, PPP1R16B, FRG2C, REPIN1, LMNB2,
SDR42E1, HGD, DNASE2B, THYN1, ACAD8, CALML3, CALY, CMTM7, CRYGS, GALR2, TRAM2, OR51I1, ZNF469, TLR4, EIF4G1, MAGI2, REPS1, CCDC17, FZD5, PCDH10, CCDC57, MTTP, ESRRG, ECT2, SP8,
SGCA, PCDHGC4, EPYC, LZTR1, TBC1D23, COG1, ATG4B, ADAMTSL2, TARDBP, LRRC25, MAPK3, TUFM, EIF4EBP3, ENTPD6, BCO1, AP2S1, PCP4, OGFR, B4GALT7, KCNMB3, SFXN1, GRXCR1, ZW10, PRPSAP1, B4GALT3,
ZFPM2, WTAP, IL1RAP, RUNDC1, G3BP1, KCNE3, NCF2, RACK1, STK26, KRTAP8-1, ZRANB2, MPLKIP, USP29, TTLL2, MYOZ3, FAM25G, PSTK, CAPN8, CCR8, MAPK9, OLFM4, NEURL3, PHKG1, AREG, CHRM4,
ACCS, THAP2, PTGDR, OLIG1, FAM187A, MYO1E, OR52L1, ZNF507, IFT80, OLAH, NUP188, DOLK, CNTRL, ZNF566, UCHL1, KLHL42, FAM209B, GLRA1, CALCOCO2, MKNK2, GGCX, NR2F2, TRIM7, WDR5, ZBTB12,
SPPL2A, P2RY4, DPH7, SFRP5, DTNA, SUCLA2, S1PR3, EML4, ANAPC5, RAB44, ABCB1, FUCA1, CCDC188, SLC12A5, ADGRV1, PALS2, ITM2C, EFCAB14, HTR2A, TIPIN, PSMD12, ARHGEF10L, HAPLN2, CA1, SLIT3,
MRPL30, CSDC2, ZC2HC1A, TMEM132C, SHQ1, BTNL2, MAST3, TIPE1, NVL, MTERF1, USP24, SCYL3, SLC4A10, SLC22A2, DCDC2C, CCDC93, HJV, TTPA, CLPP, AKAP13, GLYATL3, PPM1B, KCNJ8, FXYD1, SPATA31H1,
NECAP1, ORAI2, USP50, MCPH1, RRP1B, IDI2, IQCC, UNC79, CACNB3, PDRG1, HAGH, WDR47, PLAC8L1, GPR31, OTOP2, WAS, CPLX3, RTF2, TMEM143, ARHGAP36, NPAT, ATM, TRARG1, RNASE9, RPL35,
TMEM171, TMPO, PMVK, PMFBP1, TSNAX-DT, RASGEF1A, PIGS, RFTN2, LINC02610, MMP21, KRT40, PLXNB3, PARK7, GABRG3, ENTPD1, ARAP2, WDR35, CIMIP1, CAMKMT, ARHGEF2, SIAE, XAF1, ZPBP, UBL4B, IL17RE,
UGT1A3, SCPPPQ1, DEFB4B, DNAJC10, BRS3, SUMO2, ADM2, AOAH, CRYGN, NR1D2, ZFAND3, USO1, NR1D1, SWAP70, HACD2, PITPNB, PRDM5, LIAS, NANOS2, ARMCX5-GPRASP2, SLC9A8, UQCC2, FKBP15, SPIB, SPMIP7,
MRGPRG, NSFL1C, MED26, LCN2, PPFIA3, PLD3, PLEKHN1, H2BC13, FRAT1, SLC10A1, TEX50, NR1I2, APBA3, MRPL54, TEKTL1, CCDC190, CYP51A1, SERPIND1, CRYBB2, UBL5, EHD2, RIIAD1, TIRAP, SPNS2, ARHGEF10,
ILDR1, HIP1R, PFN1, SEPTIN3, ANXA8L1, TNFAIP2, GSTP1, SYT1, VNN1, KCNIP1, RAB27A, PFN3, FKBP1C, ANKK1, NACAD, SMARCD3, MBD6, POT1, TM4SF19, LRRIQ4, AP5S1, MX1, PABPN1, CLRN1, PRSS56,
OPN1SW, RPL14, TMPRSS11A, YPEL1, UTP14C, LCP2, FBXO39, WDR25, LOC124905743, STEAP4, CFAP97D1, CHIT1, DDX1, MYZAP, PI4K2B, SLAIN2, NRM, LVRN, SH3TC1, SEC61B, MRGPRE, MS4A5, NFKBIL1, RPLP2, TTLL6,
BCL2L2, ETS2, CERCAM, MED15, SPAM1, NUTF2, BIRC2, CRISP1, HCK, CAPNS2, CORO7-PAM16, ABCA9, PTBP1, NDUFAF3, STIP1, P2RY2, IRGC, CDC20B, VXN, KRTAP13-2, RP1L1, MAGED4, TMEM91, MAP10, DYNLT4,
ANKRD34A, PVALB, PENK, BRSK1, GRN, TACO1, RNF103-CHMP3, IGDCC3, ADGRD1, TP53INP2, PSRC1, HSD17B13, YIPF7, DPYSL2, GLMN, EGFL7, NXPE4, IGSF8, LYG2, CD3E, SART1, STAG3, HLA-DRA, SDHB, NUTM1,
RCSD1, DEFB105B, GOLGA1, MROH9, PLA2G3, METRNL, CTC1, SCP2D1, GNB1L, ROMO1, IGFL4, NIPAL2, OXNAD1, FABP12, PDE4DIP, AMH, GARIN4, TIMELESS, GABRB3, PXT1, RNF225, CCBE1, ASCC3, AIRIM, MOB2,
CYP7B1, ZFYVE27, SLC38A3, FTH1, EPGN, ENAM, CRYGB, ASDURF, MEAF6, BDKRB1, MYB, FBXO34, ANGEL1, EVC2, LYAR, ZBTB49, KIFBP, TMEM250, TSFM, JAK3, CACNA1F, TRPM8, HJURP, CBY3, XPO5,
ABHD14A, ABHD14B, MIEF2, LRRTM1, EDAR, GPSM1, PLB1, CCDC80, ASB18, NCF4, FIGN, MDGA1, RBL1, AKTIP, GATC, TRIAP1, HS3ST1, KIF13B, GPR152, SNX33, TTC28, OR10Z1, R3HDML, TRIM21, ESYT2,
ELMOD2, OR1J4, TM9SF4, ZSWIM1, ZCCHC7, LRP5, PTBP2, CXCL13, MAGT1, SEMA3F, RBAK-RBAKDN, EDA2R, CLEC18C, RSL24D1, BSPRY, SPDYE21, CD164, DNAH5, NAT14, CUBN, PLA2G4C, KCNA5, TSPAN9, CD69, SLC6A7,
RAB3D, CHPF2, HYDIN, BCL2L14, HMX2, AVPR2, CYB5A, HEBP1, FAM234B, PLA2G12B, CBR1, FDCSP, BCR, MGMT, TRIM65, ACOT11, NKX2-5, SLC39A10, POMC, OR5AS1, PM20D1, NOCT, FAM107A, MSMP, S100Z,
IMPDH1, WFIKKN1, CASP7, INKA1, E2F6, OTOS, MAP7D2, OR6S1, KRTAP3-1, APLNR, PERM1, SHD, MUC20, CNTN6, PAIP2B, CGREF1, FSIP2, NDST3, PPARD, RABL2A, CNBD1, ABCB10, NXPH1, COL4A5, CLBA1,
HES2, CUL1, ZNF345, AADACL3, CASC3, TIFAB, PRPF39, RD3L, KCNMB1, ACTR6, TRAF3, RELCH, TOMM40L, DCP1A, MICA, CAPN6, OR51E1, NXF3, MAF, CFTR, SLC35E3, TAF8, IRX6, OLFML2B, PFKFB1,
ARHGEF16, OTOF, EXOSC2, ACSM1, TMEM200C, ATAD1, ACTN3, DNMT3A, IRF9, EFEMP2, TBXA2R, HERC6, FYCO1, CRIPTO3, LCK, BAAT, ABCB5, ADAMTS13, OTUB2, CIAO1, TMEM127, PRELID1, GHRH, LMBRD1, TPH1,
HAUS7, OR4C3, HIF3A, FGFRL1, SRRM3, OR52I1, ABCB6, CDK15, CDRT4, PACS2, NDST2, ABHD17A, GAREM2, ST18, USP51, MND1, ZNF580, IYD, ATP1A3, TMEM106A, RAB29, NANOS3, KLHDC1, INF2, ARL16,
CHL1, TSHZ2, MRPL11, RMI2, DNTTIP2, GDF2, KCNJ10, SERPINH1, MAL2, OBSCN, CACNG5, RHOG, CD244, RAB11FIP1, TMEM242, ERAL1, CTPS2, ERCC5, AKAP8, STOX2, PKD1L2, TWNK, CORO1B, FTCD, ABCD2,
ADGRB2, CKMT1B, HSD17B8, RPS13, CLDN18, BEST3, LDAF1, ANKRD40CL, ITFG1, SLC7A5, MTNR1A, IPO5, DAB2IP, RC3H1, HOXA4, ABHD15, KLK5, GALNT9, RNF227, PON1, SYCE1, MTFP1, SST, ITIH6, UBD,
PLA2G2F, CASP6, CERKL, NEUROD1, ESD, MYOF, MTO1, OXT, FSCN3, ASCL3, MAGEB5, ENPP3, MDFIC, OR1M1, BEND3, FBXL2, FBLL1, CHRNA6, LSAMP, LINGO2, UTS2B, BBOX1, TRMU, RXFP1, CARD19

Link: https://ncbi.nlm.nih.gov/gene/11921
